API5
Homo sapiens, miEAA, miRTarBase mature

microRNAs (18):
- hsa-miR-1-3p
- hsa-miR-10a-5p
- hsa-miR-10b-5p
- hsa-miR-1303
- hsa-miR-183-5p
- hsa-miR-193b-5p
- hsa-miR-224-5p
- hsa-miR-3620-3p
- hsa-miR-411-5p
- hsa-miR-4662a-5p
- hsa-miR-4676-5p
- hsa-miR-483-5p
- hsa-miR-5681b
- hsa-miR-575
- hsa-miR-6802-3p
- hsa-miR-6832-5p
- hsa-miR-6858-3p
- hsa-miR-6865-3p
